Organism: Macaca mulatta
Source: Gene Ontology annotations
Aspect: molecular function
Evidence codes: IEA electronic annotation

Genes annotated directly (1):
- KYAT3 (kynurenine aminotransferase 3): enables, IEA

GO term: L-glutamate:prephenate transaminase activity
Catalysis of the reaction: 2-oxoglutarate + L-arogenate = L-glutamate + prephenate.
Identifier: GO:0033854
Synonyms: glutamate-prephenate aminotransferase activity
Parent terms: is a amino acid transaminase activity
